Organism: Rattus norvegicus
Source: Gene Ontology annotations
Aspect: biological process
Evidence codes: IEA electronic annotation; IEP expression pattern; ISO sequence orthology

Genes annotated directly (26):
- Card9 (caspase recruitment domain family, member 9): involved in, IEP PMID:29713904
- Sh3rf1 (SH3 domain containing ring finger 1): involved in, IEP PMID:29713904
- Cdkn1a (cyclin-dependent kinase inhibitor 1A): involved in, IEP PMID:29713904
- Cyba (cytochrome b-245 alpha chain): involved in, IEP PMID:21824999
- Vdr (vitamin D receptor): involved in, IEP PMID:29713904
- Acvr1c (activin A receptor type 1C): involved in, IEP PMID:29713904
- Wnk4 (WNK lysine deficient protein kinase 4): involved in, IEA; ISO
- Bard1 (BRCA1 associated RING domain 1): involved in, IEP PMID:29713904
- Ptprc (protein tyrosine phosphatase, receptor type, C): involved in, IEP PMID:29713904
- Tbx5 (T-box transcription factor 5): involved in, IEP PMID:29713904
- Pf4 (platelet factor 4): involved in, IEP PMID:29713904
- Kcnh8 (potassium voltage-gated channel subfamily H member 8): involved in, IEP PMID:29713904
- Fcgr1a (Fc gamma receptor 1A): involved in, IEP PMID:29713904
- Scnn1a (sodium channel epithelial 1 subunit alpha): involved in, IEP PMID:16332930; IEP PMID:16426574; IEP PMID:19732740
- Inhba (inhibin subunit beta A): involved in, IEP PMID:29713904
- Scnn1g (sodium channel epithelial 1 subunit gamma): involved in, IEP PMID:16426574; IEP PMID:18355814; IEP PMID:27592201
- Phlda1 (pleckstrin homology-like domain, family A, member 1): involved in, IEP PMID:29713904
- Slc12a3 (solute carrier family 12 member 3): involved in, ISO
- Scnn1b (sodium channel epithelial 1 subunit beta): involved in, IEP PMID:16426574
- Stk39 (serine threonine kinase 39): involved in, IEA; ISO
- Cybb (cytochrome b-245 beta chain): involved in, IEP PMID:21824999
- Asns (asparagine synthetase (glutamine-hydrolyzing)): involved in, IEP PMID:29713904
- Parp1 (poly (ADP-ribose) polymerase 1): involved in, IEP PMID:14994994
- Crh (corticotropin releasing hormone): involved in, IEP PMID:29713904
- Rpl27 (ribosomal protein L27): involved in, IEP PMID:24303148
- Lck (LCK proto-oncogene, Src family tyrosine kinase): involved in, IEP PMID:29713904

Further genes annotated to more specific terms (8):
- Ace (angiotensin I converting enzyme)
- Aifm1 (apoptosis inducing factor, mitochondria associated 1)
- Hcn2 (hyperpolarization activated cyclic nucleotide gated potassium and sodium channel 2)
- Hcn4 (hyperpolarization activated cyclic nucleotide-gated potassium channel 4)
- Igf1r (insulin-like growth factor 1 receptor)
- Nr3c2 (nuclear receptor subfamily 3, group C, member 2)
- Serpine1 (serpin family E member 1)
- Sgk1 (serum/glucocorticoid regulated kinase 1)

GO term: response to aldosterone
Any process that results in a change in state or activity of a cell or an organism (in terms of movement, secretion, enzyme production, gene expression, etc.) as a result of an aldosterone stimulus.
Identifier: GO:1904044
Parent terms: is a response to mineralocorticoid; is a response to alcohol; is a response to ketone
Child terms with annotated genes: cellular response to aldosterone (11)
